intracellular organelle lumen
Homo sapiens, Harmonizome dataset COMPARTMENTS Text-mining Protein Localization Evidence Scores

An organelle lumen that is part of an intracellular organelle. (Gene Ontology, GO_0070013)

Set type: cellular component
Association: protein-cellular component associations from automated text-mining of biomedical literature
Measurement: association by text-mining

Genes (1643):
TFAM, POLG, PML, CDK9, TP53, FBLL1, NUCLEOLIN, NPM1, CCNT1, COIL, MT-ATP8, SP100, LMNA, MARS1, SRSF2, TWNK, RAD51, HVCN1, DAXX, H3-3B, H3-3A, H3-7, PCNA, FANCD2, HEXIM1,
CS, ATM, MCM2, MCM7, HDAC9, CBS, TOP1, CDC45, NPTX2, HSPA4, UBTF, UCN, CDC6, NDC1, SYCP3, TERF1, HDAC1, GJB2, MLH1, DGUOK, POLI, EMD, NSMF, TRIM21, SOD2,
RPA2, LMNB1, WRN, MDM2, FANCA, DNAH8, OGG1, TINF2, SPO11, BRCA1, HNRNPC, COX6CP4, TYMP, BRCA2, RAD52, HNRNPDL, CHEK1, INS, CDK8, SUPT5H, H2AX, POT1, CDKN2A, LMNB2, SATB1,
BRD4, STN1, H4C3, H4C2, H4C1, H4C6, H4C5, H4C4, H4C12, H4C11, H4C9, H4C8, H4C15, H4C14, H4C13, H4C16, COX4I1, NRF1, SETD1A, SMN2, CDC14A, SSBP1, TAT, RPA1, CHD4,
FANCC, OTC, NPB, MTA1, PEX14, CDK2, TFB2M, PRKN, TARBP2, ATR, RFC4, NUMA1, CDT1, PPARG, RFC1, MTERF1, CAT, RARA, REM2, XPO1, RFC3, RFC5, SYCP1, RNASE1, RFC2,
LBR, XPA, GMNN, KAT2B, RTF1, H2BC26, H2BC18, H2BC9, H2BC5, SLC26A4, H2BC7, H2BC4, POLG2, H2BC1, MRE11, HNRNPU, POLRMT, MPV17, SUMO2, CASP3, SUMO3, RRM2B, TBP, CPSF3, BCL6,
TERT, TAF8, FXN, JAG2, FANCI, CPSF1, RAG1, EZH2, SIRT1, MED12, ESR1, ELOB, MTA2, PPARGC1A, BAX, SYP, ZBTB16, PARP1, MATR3, CUL5, DNTT, FANCM, SUCLA2, RAD50, MED1,
ENO2, RAD9A, CD34, NCAM1, SUPT4H1, ZEB1, MFN2, SMN1, BCKDK, PRKDC, SIN3A, GINS4, ZMPSTE24, MSH2, MYC, HDAC3, HDAC2, CD4, ATRIP, ELOA, CREBBP, CDC73, FANCF, TFB1M, FBXO17,
SARS1, PTGS1, CD68, TOPBP1, ATRX, SMARCA4, ZKSCAN7, SAFB, CTR9, FAM20C, SUZ12, MED13, LGALS4, MSH4, CUL2, RAD17, MMUT, MDH2, CSTF2, DNA2, SETD2, CDK1, KRT7, GTF2B, ACO2,
TRRAP, AR, ELL, RNASEH2A, SMARCA2, KRT20, FEN1, CD5, MED23, AFF4, DHFR, MDH1, ATXN7, NDUFA1, HSPD1, CSN1S1, H2AC20, H2AC18, H2AC19, FANCE, CDH1, ZEB2, LIG1, NHP2, CDKN1A,
TK2, FANCL, KAT5, SRSF1, CCND1, CTSS, RECQL4, SUMO1, LEO1, CDK7, CCNC, ELOC, EXO1, RPS3, YY1, CSTF3, BRIP1, SLC25A17, VHL, SURF1, SUPT6H, PRIM1, FUT3, DKC1, CDC7,
CCNT2, SMC3, HNRNPA1, CD79A, MGAM, MFN1, TOP3A, MUTYH, SLC25A4, FOS, CASK, OPA1, SUCLG1, RBBP4, ARHGAP21, PSPC1, RBX1, UNG, BANF1, LARP7, SRY, MED19, LIG3, NR3C1, SYCP2,
STAG3, TCEA1, WDR5, MTA3, MCM6, MLANA, H2AB2, SIRT3, ALB, RCOR1, RB1, NUP153, ERBB2, SNRNP70, NCOR1, MACROH2A2, OPA3, HEXIM2, SMC1B, NONO, UCP2, H2AJ, H2AC17, H2AC14, H2AC7,
H2AC12, H2AC11, CCNK, MACROH2A1, NOP10, H2AC8, H2AC4, MYBBP1A, H2AZ2, OAT, MTHFD1L, H2AB1, WDHD1, ALK, MYB, FUT4, HUS1, SAP30, JUN, SSRP1, EDNRB, MCM10, AKT1, GPX1, NOP53,
HSPE1, RNF4, CALR, HIPK2, MCM3, MED26, ACP3, CPSF2, RUNX1, KLK3, UBE2H, SATB2, NANOG, TIMM44, EWSR1, DNMT3B, MSL2, NOP58, RPA3, GLB1, GJB3, XRCC6, DECR1, TNF, PIF1,
ACTG1, NXF1, DCK, MXD4, CTNNA2, SCAI, SENP1, UCP3, SCO2, POMC, GPX4, DDX20, PALB2, RO60, LIG4, MED15, CALM3, TPR, CALM2, CALM1, ACTB, CTBP1, AFP, ERCC5, KDM1A,
ZNF222, GNB1, OGDH, MCM4, CTCF, HRAS, USP7, FAAP24, BBOX1, RMI1, DMC1, ZNF135, ZFPM1, MUS81, SENP3, BCL6B, UCP1, TOP2B, NOTCH1, RAD21, MSH5, ZNF629, ZNF569, ZNF763, ZNF501,
ASH2L, SGF29, POLR2A, CD7, TIPIN, ZNF44, DBF4, DDX19B, PPIF, MXI1, GCG, DLD, NOP56, IMMT, MECP2, HLA-DQA1, LONP1, MCM5, PEX1, NUP98, WFS1, PIAS1, SSB, CDK4, HSPA8,
NPAT, MED16, GPX5, GSTA4, NELFB, GAPDH, WDR82, GSTA1, GSTA3, TERF2, STAB2, GSTA2, TRMU, ZNF436, HSP90AA1, HBA1, CTC1, SUV39H1, LEMD3, CREB1, CHGA, HBA2, RPL5, MYOD1, TOP1MT,
XPC, NOP2, ERCC1, BCL2L1, ALPP, PIAS4, PEX13, FBXW7, MRPS7, ALPG, ALPL, RUNX1T1, PTPRC, EBNA1BP2, MKI67, ARID3A, PHB1, NDUFS2, MLLT1, CBX5, PCF11, DICER1, TENT4A, CLK1, HLA-DRB1,
TGFB1, MRPL12, CD19, RAD18, ELL2, AIRE, SP140, SLX4, BMI1, HEY1, PLK1, IDH2, SUDS3, LRPPRC, LYZ, PGR, MCM8, SERPINB6, RRN3, PNN, CSTF1, EEF1A1, BLM, HFM1, SLBP,
DAP3, GNL3L, GJB6, HSF1, NELFA, TIMM23, KMT2B, DDX47, MAPT, ERN1, DDB1, ZNF384, HORMAD1, DMGDH, HDAC4, RUNX2, ODC1, HADHA, RUVBL2, CASP9, PES1, RECQL, AMELY, DRAP1, RMI2,
FH, AIFM1, GABPB1, GFI1B, MED31, RPL11, CFAP410, AKAP8, HNRNPA2B1, TG, SYCE2, CUX1, DBT, SYCE1, ERCC4, ZNF346, MYOG, CLSPN, SAP18, AMACR, F8, STAT3, WT1, KHDRBS1, MRPS12,
ANG, AFF1, HTT, BCKDHB, PTHLH, EP400, SUN1, CASP6, CIZ1, DNM1L, SMARCAL1, HIC1, PEX6, SIRT7, RNMT, PAX2, YEATS4, ANXA5, TADA3, DNMT1, AMELX, PTEN, RNASEH1, PRC1, TADA2A,
GEMIN4, KAT7, KRT5, HGS, NDUFA5, POLR1A, ISYNA1, CTSK, DHX9, MTOR, HNMT, CDK19, MED14, TMEM70, MEPCE, C1D, MED6, MEN1, TRIM24, NRAS, ZBTB7A, PURB, PTBP1, MTIF3, KRAS,
GFAP, GEN1, ITPR1, PABPN1, CD38, CD33, P4HB, SNAI1, NGF, FANCG, RPA4, GATAD2B, TICAM2, HIF1A, TXN, REC8, HEY2, TK1, ITGA2, RNPS1, SIRT5, LSM11, ACAA1, PEX5, CBFA2T3,
POP4, AICDA, SOX2, POU5F1, CCND3, MTRF1, HNRNPK, DNMT3A, DDX5, MYCL, EIF2AK3, STRA8, MRGBP, NF1, COX8A, BCL11B, PTPA, SURF6, SRC, TFE3, MLH3, BANP, RAE1, MND1, H6PD,
PTH, CISH, MED8, CHD3, RANGAP1, U2AF2, SREBF1, C1QBP, GOT2, SALL4, CCNB1, NDUFS1, CDX2, MBD3, MCRS1, SNW1, MED13L, GTF2H4, MTHFD1, PHF21A, ETFDH, ITPR3, CANX, MTHFR, GPI,
ZNF74, APOE, FAAP100, COX10, RPS19, TSPO, GFI1, CENPS, SETDB1, SCO1, REV3L, CLPP, MTRF1L, ZFY, PHAX, MSL3, CTSL, EIF6, CASP8, HLA-B, NXF3, ISG20, TRIM27, CTSB, CCNL1,
CASP8AP2, IL6, GSR, MED17, H2AZ1, NABP2, MRPL11, SAP30L, PC, EEF1A1P6, SBDS, BCL2, ANOS1, TLE1, NOLC1, SST, TEX12, DMAP1, GCK, BCLAF1, DDX21, COX5B, EEF1G, ESPL1, RBPJ,
BAZ2A, NDUFV1, SPSB3, MYCN, ATXN3, WDR12, ATF6, PAX5, MIB1, CLOCK, TREX2, BOP1, REST, NOL7, G6PD, XRCC1, TLE2, PSME3, PRM1, PKM, PEX19, SCX, NXF2B, NXF2, SYPL1,
HLA-DPB1, GFM1, NPAS4, HES3, WRAP53, RING1, NUP214, MYEF2, NME2, B3GAT1, KAT2A, P3H4, ZNF331, PNPT1, HDAC5, ATXN1, KGD4, SEC61A1, BIRC5, DMWD, SKI, DNAJB1, PHF19, SKP1, USP22,
CDK11A, DHODH, GSTT4, IGF1, SYMPK, PDHA1, PLAT, TRIM28, EGFR, UTP4, CHD1, CALB2, MX1, GSTT1, CPS1, SENP5, SMARCA5, MAMLD1, GART, NDUFS3, RBBP5, EED, ENDOG, GNL3, SETD1B,
PPP1CA, YBX1, PKLR, DNASE1, ATXN7L3, MED21, PTCD3, MED29, IFNA1, RPS14, SARDH, PIAS3, HELQ, CRYZ, HADH, ZNF638, MED24, GADD45A, PIAS2, DDX56, UBE2I, HINFP, MB, NDUFA9, DEDD,
BCOR, FLVCR2, SMARCA1, RAG2, SIRT4, GOT1, PPARA, MED10, FTL, MTIF2, RIDA, OGT, NEIL1, REV1, GSTM1, PRMT1, ALDH2, POU5F1B, LARS1, CALCA, TOPORS, PUS1, HORMAD2, PPRC1, PDCD11,
FGF2, MPO, THRAP3, TNP2, NMD3, NUTF2, CPSF6, KMT2A, FTH1, DYRK1A, NOL6, CCND2, SIRT2, HLA-C, VDR, ARID4A, EXOG, SLK, FUS, HSPA2, RPP38, KRT8, HMGB1, BOLL, PEX16,
CXXC1, PCCA, COX7A1, TST, HES5, PINX1, ASXL1, HMGA1, MTPAP, FAN1, NBN, COX5A, CYP2E1, DNAJC19, RARS1, UBE2K, MRM2, SSX1, HIC2, ERVW-1, CASQ1, ZNF239, ZNF233, MAGOH, SALL1,
MED7, TIMELESS, CKAP2, EIF2S1, HSP90B1, PTCD1, AFF2, BRD2, SNAI2, LSM10, AVPR2, ERCC2, GLRX5, CALCOCO2, RPF2, DDX1, SAFB2, CTBP2, HES6, LGALS1, TLR9, TCOF1, ETHE1, NFAT5, AGPAT2,
LEP, CD22, MED25, ESRRA, ERAL1, E2F4, MSH6, CARM1, CNN1, RPS6, RNF8, HOXA9, RBM14, TAF10, NCOR2, ALKBH5, FST, TCL1A, NPRL3, HMOX1, SIN3B, HSD11B1, RECQL5, WNT10A, NOS3,
NOM1, NOTCH4, RPS11, PHF1, IRS1, CCNL2, TH, SNU13, AK3, CBX1, AURKB, TMEM54, TFF1, RBM4, SPG7, TRMT10C, RBM23, BACH2, TARDBP, RYR1, PIP, APEX2, TICRR, CCNH, FIS1,
AFF3, RRM2, CDSN, SIRT6, ZFX, CTU2, GABPA, MNT, SRCAP, UTP18, PRM2, MEI1, SPATA22, PIN4, BCR, XBP1, ALAS1, DR1, DUS3L, AKAP8L, TLE5, TIMM8A, MCAT, INSC, IFI16,
EGR1, PARG, TAF1L, TDP1, MED30, RAD54B, PEX12, IL1B, MCM9, GATAD2A, SHMT1, SRSF3, NUDT1, EIF4E, NSUN2, MRM1, MC1R, CDKN2AIP, NDUFAF5, APOB, PEX2, DHX15, MGME1, NSMCE2, MALSU1,
GPR148, STRAP, RNF168, MED28, RBBP8, VEGFA, HNRNPL, PEX10, ELP3, MAPK8, PA2G4, HNRNPM, NTHL1, RELA, NUP93, MRM3, SMC1A, CENPV, CUL4A, GTF3C1, HOXD9, ING4, NUP50P1, MTDH, IL2,
COX11, HNF1A, CEBPD, HES4, SERTAD3, MAGOHB, SDHD, NXT1, NDUFS7, KLF4, TADA2B, ZPR1, TYSND1, G6PC1, FGA, HSPG2, PARK7, SNRPD2, NASP, COXFA4, ELAC2, MTF2, LATS1, RPS13, UBE2S,
MTO1, ATP5PO, CENPB, PPP1CB, ZBTB4, WDR46, LRWD1, POLR1G, SNAI3, FTO, SRPK1, EBF1, SLC6A4, TIA1, WDR36, RPS9, CRAT, DROSHA, TTF1, UQCRFS1, GUSB, SSU72, DPY30, MANF, TMEM11,
AARS1, SMC5, IDH1, MSH3, KLHL17, BARD1, MAF, NCOA1, GGN, PPP1CC, NPM2, ESR2, NKX2-1, TGIF2, STRA13, SFPQ, RBSN, RRS1, BRWD1, UBE2D2, MNX1, KLF10, MAX, APBB1, NNT,
REM1, XRCC3, NDUFV2, CARD17P, ORC3, MIPEP, RABL6, MLF1, FGFR1, BSCL2, SART3, TRIP13, MPG, ECI2, RRM1, APTX, PRDX5, DHX30, BCS1L, ENY2, SDHC, GEMIN5, HNF4A, HK1, RUNX3,
PDGFRA, ETS1, NCOA2, MAP2, SMAD2, PEX3, MAML1, CTLA4, TNPO1, NAT10, LONP2, TRH, PRMT5, RPS12, APEX1, FRG1, CASQ2, CDK2AP1, PPAN, CSTB, ME3, CSNK2A1, MBD3L1, MBD2, IFNB1,
ETV6, SLC25A20, PRDX3, GLRX2, SCCPDH, TNFSF10, OTOF, HK2, CLPB, MAFG, TDP2, ALKBH1, SKIC8, SETD7, PELP1, YTHDC1, PRMT2, TAF1, INO80B, AFG3L2, TCERG1, CDC25A, SLC25A6, MEF2C, CTCFL,
CENPF, PQBP1, PAX8, MECOM, NUP107, NUP62, NUP50, ING1, TPI1, CUL1, APP, MED27, RPS2, ING3, ANK1, PRPF19, PDGFB, GSTK1, RBMY1B, HIPK3, MBNL2, ABCB7, POLD1, CLEC10A, MSX1,
KMT5A, LEF1, CENPC, RAVER1, USPL1, CIITA, RPS5, CCNA2, SRSF9, PRCC, PLK4, ABCB8, PGK1, PPP1R10, E2F7, ZHX2, BTAF1, CTSH, WARS1, SNIP1, NDUFAF1, RPL7A, COX6A1, TWIST1, PRPF38A,
AGXT, ACE, BGLAP, TIMM17A, HCFC1, NFS1, RGMB, MED9, RPAP2, PAX6, PRL, USP28, COX15, NBPF1, EGLN2, COX18, EZH1, CCNA1, INSR, POLR2F, RPL22, BCAS2, PRRC2A, FOXG1, PEX26,
HLA-A, ILF3, ATP11A, DES, GEMIN6, NDUFS4, CD44, DLST, AEBP2, PEX7, KAT14, SYCP2L, STAT1, YME1L1, KRT14, INCENP, HBB, MRPS33, POLR2G, SPIN1, HMBOX1, NRIP1, MMP9, RDH11, REXO4,
MRPS22, HIPK1, ASF1A, MRPL58, AGA, PIWIL1, RNASEL, YARS1, BPGM, MRPL2, MAG, SERAC1, THRA, GLI1, MCMBP, NME1-NME2, CA2, CST3, CFH, TCEA2, SINHCAF, APOLD1, TBX2, BDNF, HMGB3,
UTP20, RNF212, MRPL37, FN1, CASP2, HBP1, FOXP1, APPL1, FOXJ3, NME3, DDX11L8, NEIL3, MXD1, UBR2, LDHB, ASPSCR1, RNGTT, ACAA2, MBNL1, FBN2, BRMS1, CBX3, LGALS3, STX8, H1-5,
ANKLE1, SMARCB1, BRMS1L, ABT1, NDUFB8, NR3C2, SAG, TSPYL1, F2, SOX13, RBM27, ABCB10, PTMS, MBIP, POLL, LDHA, ALAS2, MORC3, TCF3, HES2, DARS2, ACIN1, DDX11, CHCHD1, NME4,
TUBA1A, NR5A1, WDR83, TLE4, RTEL1, KMT2E, NOAZFP, TAF6, FABP4, SKP2, MPI, EP300, SDF4, MYH14, ATAD5, GFER, NOC3L, XRCC4, GFM2, CYCS, USP36, PHF6, USP1, PAX7, CTNNBL1,
TYR, FRY, FABP3, WTAP, AGO2, ISG20L2, SRRM2, ATF4, SKIL, RAN, PCGF2, G2E3, STAT2, PSMD14, ELOA2, SNRNP200, MRPS27, NYNRIN, ZNF350, UBE2T, NAB2, FOXO1, PTCD2, TAF7, SIM2,
RBMY1J, SOX9, TF, CD163, MAML2, NR1D2, INTS1, SIAH1, ATP5F1A, EXOSC5, SYNE3, TSPYL2, TFPI, TFIP11, DDIT3, MAML3, NEDD4L, KDELR1, HBG2, CYP2C9, JARID2, LETM1, CA4, ZNF512, CLEC3A,
PBX1, TRIT1, MAEA, RLIM, PSIP1, SGPL1, PER3, N4BP1, HOXA2, WDR43, CPSF4, DAZ1, LRRC41, SPAG11A, EML1, LCN2, FOXP2, RAD23B, MUC1, SNRPD1, PIDD1, DAZL, HPR, NXF5, RPL6,
HTN3, STK35, FGF1, POLN, CLPX, HLA-DQA2, TBX3, MTR, CNBP, SLC35A2, GZMB, ADH4, HSPA5, BCL11A, INTS6, RFWD3, CDC34, HSPA1A, MRPL43, PIN1, CYP1A1, MLLT3, TAGLN, PHF2, PGM1,
GNPAT, CR1, TMBIM6, AGO1, EME1, SRF, RDH13, SUMF2, PRP4K, MAPK14, CLEC2B, HBZ, PINK1, NAA35, FANCB, MAP1LC3B2, FASLG, MDC1, SMAD3, ST6GALNAC1, GPS2, CRX, MRPL3, NES, CYP2C19,
MYBL2, CERKL, DMD, MUC2, DTYMK, SLC2A1, GNRH1, COMMD1, LCP2, RPL34, MBP, NPS, ACTR8, EIF4A3, PMS1, MBD3L2, HSD11B2, NBPF10, POLH, ANKS1B, BNIP3, TIPARP, MTRR, ITGAM, TAL1,
RIOX2, NPM3, KLF16, RUVBL1, NRG1, UBE2B, LMO2, VBP1, RPAIN, ACADVL, PPA1, JAK2, CHD7, RBP3, INTS9, SPAG11B, ST3GAL1, CCNE1, PLAG1, VSX2, ELP4, UTP15, TGS1, TENT4B, RPTOR,
NDUFS8, NDUFB3, PRR14, NDUFA11, HAND1, RRAD, RAD51C, UBIAD1, MAP4K5, MITF, BMS1, CYP2B6, ATPAF2, KDM5A, AK1, GEMIN7, ALLC, IRF1, SOCS3, DDX39A, LCLAT1, HNRNPUL1, MED18, RHO, INTS11,
SERPINA6, TNKS, RBBP6, POLB, NDUFAB1, PRDM16, ZFP1, NCOA6, HLTF, SLC25A24, DOT1L, CEACAM3, NAT2, IL1A, ACHE, NDUFC2, MAP4, PRIMA1
